# TG(18:1(11Z)/20:1(11Z)/20:3(5Z,8Z,11Z))

Organism: Homo sapiens
Source: Harmonizome dataset HMDB Metabolites of Enzymes
Set type: metabolite
Association: protein-metabolite associations by manual literature curation
Measurement: association by literature curation

Genes (34):
APOA1, APOA4, APOA5, APOB, APOC3, APOE, CD36, CEL, CES1, CETP, CPT1A, CPT1B, CPT2, DGAT1, DGAT2, LIPA, LIPC, LIPE, LIPF, LIPG, LPL, MGLL, MOGAT1, MOGAT2, MOGAT3,
MTTP, P4HB, PLB1, PNLIP, PNLIPRP1, PNLIPRP2, PNPLA3, PNPLA4, SLC27A1

Link: http://www.hmdb.ca/metabolites/HMDB49306
